Organism: Rattus norvegicus
Source: Alliance of Genome Resources disease annotations
Evidence codes: IEA electronic annotation

Associated genes (1):
- Rasgrp1 (RAS guanyl releasing protein 1): implicated via orthology, IEA based on RASGRP1 (Hsa)

Disease: immunodeficiency 64
A T cell, B cell, and NK cell deficiency characterized by variably decreased numbers of T cells, lesser deficiencies of B and NK cells, decreased phosphorylation of the extracellular-signal-regulated serine kinase ERK in T and B cells, and onset in early childhood of recurrent bacterial, viral, and fungal infections that has material basis in homozygous or compound heterozygous mutation in the RASGRP1 gene on chromosome 15q14.
Identifier: DOID:0111980
Synonyms: IMD64; immunodeficiency-64 with lymphoproliferation; RASGRP1-RELATED CONDITION
Parent terms: is a autosomal recessive disease; is a T cell, B cell, and NK cell deficiency
